Set: MP:0006089 abnormal vestibular saccule morphology
Species: Mus musculus
Database: Enrichr library MGI Mammalian Phenotype 2017
Set type: genes associated with a phenotype

Genes (22):
- Otog (otogelin)
- Sox2 (SRY (sex determining region Y)-box 2)
- Slc26a4 (solute carrier family 26, member 4)
- Dlx5 (distal-less homeobox 5)
- Kcnq1 (potassium voltage-gated channel, subfamily Q, member 1)
- Tbx10 (T-box 10)
- Kit (Kit proto-oncogene receptor tyrosine kinase)
- Hmx3 (H6 homeobox 3)
- Tmprss3 (transmembrane protease, serine 3)
- Pax3 (paired box 3)
- Phex (phosphate regulating endopeptidase homolog, X-linked)
- Lmx1a (LIM homeobox transcription factor 1 alpha)
- Fgf3 (fibroblast growth factor 3)
- Mitf (melanogenesis associated transcription factor)
- Pcdh15 (protocadherin 15)
- Otx1 (orthodenticle homeobox 1)
- Six1 (sine oculis-related homeobox 1)
- Pax2 (paired box 2)
- Atp2b2 (ATPase, Ca++ transporting, plasma membrane 2)
- Hes5 (hes family bHLH transcription factor 5)
- Eya1 (EYA transcriptional coactivator and phosphatase 1)
- Oc90 (otoconin 90)
